muscle cell of lateral transverse muscle 1
Drosophila melanogaster, Alliance of Genome Resources curated wild-type expression

Any muscle cell (FBbt:00005074) that is part of some lateral transverse muscle 1 (FBbt:00059143).

Identifier: FBbt:00110262
Synonyms: LT1 muscle cell
Parent terms: is a lateral transverse muscle cell; part of lateral transverse muscle 1
Child terms with annotated genes: muscle cell of A1-7 lateral transverse muscle 1 (6)

Genes expressed here (2):
- caup (caupolican): (embryonic stage 15, immunohistochemistry) PMID:21811416
- ara (araucan): (embryonic stage 15, immunohistochemistry) PMID:21811416

Further genes annotated to more specific terms (6):
- ap (apterous)
- Con (Connectin)
- drl (derailed)
- htl (heartless)
- ko (knockout)
- Wnt5 (Wnt oncogene analog 5)
